# Bainbridge-Ropers syndrome

Organism: Rattus norvegicus
Source: Alliance of Genome Resources disease annotations
Evidence codes: IEA electronic annotation

A syndrome that is characterized by delayed psychomotor development, severe intellectual disability with poor or absent speech, hypotonia, feeding difficulties, poor growth, and dysmorphic facial features and that has material basis in heterozygous mutation in the ASXL3 gene on chromosome 18q12.

Associated genes (1):
- Asxl3 (ASXL transcriptional regulator 3): implicated via orthology, IEA based on ASXL3 (Hsa)

Identifier: DOID:0080893
Synonyms: ASXL3-RELATED CONDITION; ASXL3-related disorder; BRPS; SEVERE FEEDING DIFFICULTIES-FAILURE TO THRIVE-MICROCEPHALY DUE TO ASXL3 DEFICIENCY SYNDROME
Parent terms: is a autosomal dominant disease; is a syndrome; is a Growth Disorders; is a Developmental Disabilities; is a Psychomotor Disorders
